Organism: Homo sapiens
Source: Enrichr library BioPlex 2017
Set type: proteins that physically interact with the named protein or belong to its complex
Resource: http://bioplex.hms.harvard.edu/

Genes (12):
RIBC1 NANOS2 CNOT7 TEX13A CAPZA2 TOB1 VASN MMP7 GADD45B CNOT11 RAB29 GPBP1L1

Set: CNOT6L
